# IMP cyclohydrolase activity

Organism: Schizosaccharomyces pombe
Source: Gene Ontology annotations
Aspect: molecular function
Evidence codes: IBA biological aspect of ancestor; IDA direct assay; IEA electronic annotation; IMP mutant phenotype; ISS sequence or structural similarity

Catalysis of the reaction: IMP + H2O = 5-formamido-1-(5-phosphoribosyl)imidazole-4-carboxamide.

Genes annotated directly (1):
- ade10 (bifunctional IMP cyclohydrolase/phosphoribosylaminoimidazolecarboxamideformyltransferase): enables, IDA PMID:24186301; IMP PMID:9802209; IEA; ISS; 1 more

Identifier: GO:0003937
Parent terms: is a cyclohydrolase activity
